Gene list: Genes of IMF
Species: Homo sapiens
Database: Enrichr library Enrichr Users Contributed Lists 2020
Set type: gene lists contributed by users
Resource: https://maayanlab.cloud/Enrichr

Genes (108):
- RETREG3 (reticulophagy regulator family member 3)
- TUBG1 (tubulin gamma 1)
- GPR151 (G protein-coupled receptor 151)
- SLC1A4 (solute carrier family 1 member 4)
- UCK2 (uridine-cytidine kinase 2)
- IFT88 (intraflagellar transport 88)
- PSMC3IP (PSMC3 interacting protein)
- CRYGN (crystallin gamma N)
- TFEC (transcription factor EC)
- GKN2 (gastrokine 2)
- ATP2A3 (ATPase sarcoplasmic/endoplasmic reticulum Ca2+ transporting 3)
- RHEB (Ras homolog, mTORC1 binding)
- ADGRF1 (adhesion G protein-coupled receptor F1)
- AARSD1 (alanyl-tRNA synthetase domain containing 1)
- EEF1AKMT1 (EEF1A lysine methyltransferase 1)
- STOX2 (storkhead box 2)
- SHPK (sedoheptulokinase)
- ETNK1 (ethanolamine kinase 1)
- P2RX5 (purinergic receptor P2X 5)
- RND2 (Rho family GTPase 2)
- BRCA1 (BRCA1 DNA repair associated)
- GOLGA2 (golgin A2)
- ITGAE (integrin subunit alpha E)
- DIAPH3 (diaphanous related formin 3)
- ARHGAP25 (Rho GTPase activating protein 25)
- ANKFY1 (ankyrin repeat and FYVE domain containing 1)
- HASPIN (histone H3 associated protein kinase)
- TERF1 (telomeric repeat binding factor 1)
- DTHD1 (death domain containing 1)
- LRRC52 (leucine rich repeat containing 52)
- GKN1 (gastrokine 1)
- CAMKK1 (calcium/calmodulin dependent protein kinase kinase 1)
- POU4F3 (POU class 4 homeobox 3)
- RBM27 (RNA binding motif protein 27)
- OSBPL1A (oxysterol binding protein like 1A)
- TUBG2 (tubulin gamma 2)
- CYB5D2 (cytochrome b5 domain containing 2)
- CCR10 (C-C motif chemokine receptor 10)
- ADGRF5 (adhesion G protein-coupled receptor F5)
- NABP1 (nucleic acid binding protein 1)
- TRIM41 (tripartite motif containing 41)
- TMEFF2 (transmembrane protein with EGF like and two follistatin like domains 2)
- XPO4 (exportin 4)
- HRH4 (histamine receptor H4)
- CAVIN2 (caveolae associated protein 2)
- IMPACT (impact RWD domain protein)
- TPD52 (tumor protein D52)
- ATP6V0A1 (ATPase H+ transporting V0 subunit a1)
- ZCRB1 (zinc finger CCHC-type and RNA binding motif containing 1)
- NRXN1 (neurexin 1)
- TCERG1 (transcription elongation regulator 1)
- MLX (MAX dimerization protein MLX)
- ADCY8 (adenylate cyclase 8)
- PCLO (piccolo presynaptic cytomatrix protein)
- COA3 (cytochrome c oxidase assembly factor 3)
- PTGES3L (prostaglandin E synthase 3 like)
- TNFRSF21 (TNF receptor superfamily member 21)
- BECN1 (beclin 1)
- PPP2R2B (protein phosphatase 2 regulatory subunit Bbeta)
- ZZEF1 (zinc finger ZZ-type and EF-hand domain containing 1)
- IL17D (interleukin 17D)
- HSD17B1 (hydroxysteroid 17-beta dehydrogenase 1)
- LMO4 (LIM domain only 4)
- CEP68 (centrosomal protein 68)
- CNTNAP2 (contactin associated protein 2)
- TMCO1 (transmembrane and coiled-coil domains 1)
- P2RX1 (purinergic receptor P2X 1)
- LMX1A (LIM homeobox transcription factor 1 alpha)
- MEP1A (meprin A subunit alpha)
- WDR86 (WD repeat domain 86)
- CD2AP (CD2 associated protein)
- CNTNAP1 (contactin associated protein 1)
- BMP10 (bone morphogenetic protein 10)
- PLEKHH3 (pleckstrin homology, MyTH4 and FERM domain containing H3)
- WNK4 (WNK lysine deficient protein kinase 4)
- B3GAT2 (beta-1,3-glucuronyltransferase 2)
- PRKAG2 (protein kinase AMP-activated non-catalytic subunit gamma 2)
- ACTR2 (actin related protein 2)
- ZBTB10 (zinc finger and BTB domain containing 10)
- EZH1 (enhancer of zeste 1 polycomb repressive complex 2 subunit)
- ANTXR1 (ANTXR cell adhesion molecule 1)
- TRAPPC11 (trafficking protein particle complex subunit 11)
- PSME3 (proteasome activator subunit 3)
- LATS2 (large tumor suppressor kinase 2)
- ALDH9A1 (aldehyde dehydrogenase 9 family member A1)
- POU5F1 (POU class 5 homeobox 1)
- NUB1 (negative regulator of ubiquitin like proteins 1)
- RXRG (retinoid X receptor gamma)
- C2CD5 (C2 calcium dependent domain containing 5)
- NAGLU (N-acetyl-alpha-glucosaminidase)
- RAB1A (RAB1A, member RAS oncogene family)
- RPL6 (ribosomal protein L6)
- RAMP2 (receptor activity modifying protein 2)
- PTGES3L-AARSD1 (PTGES3L-AARSD1 readthrough)
- IFI35 (interferon induced protein 35)
- UBE2G1 (ubiquitin conjugating enzyme E2 G1)
- CTNS (cystinosin, lysosomal cystine transporter)
- MGST3 (microsomal glutathione S-transferase 3)
- TAX1BP3 (Tax1 binding protein 3)
- VAT1 (vesicle amine transport 1)
- POU5F1B (POU class 5 homeobox 1B)
- AOC2 (amine oxidase copper containing 2)
- SMAP1 (small ArfGAP 1)
- NCBP3 (nuclear cap binding subunit 3)
- COASY (Coenzyme A synthase)
- GANAB (glucosidase II alpha subunit)
- ARAP2 (ArfGAP with RhoGAP domain, ankyrin repeat and PH domain 2)
- RUNDC1 (RUN domain containing 1)
